NFYA (nuclear transcription factor Y subunit alpha)
Homo sapiens, ChEA3 tissue library, fibroblast

Content: genes co-expressed with the factor in samples of this tissue

Co-expressed genes (300):
NUP153, UTP3, HNRNPA3, KHDRBS1, CNOT1, NUCLEOLIN, MDC1, KAT6A, CKAP5, WDR5, PAICS, NUP188, SMARCC1, XPO7, BUB1B, HNRNPA2B1, TICRR, RFWD3, SMC1A, HNRNPAB, SCAF4, HNRNPH3, HNRNPA1, XPO4, NEMP1,
CBX1, NAT10, POLA1, ANP32A, CBL, PRPF8, RP4-654H19.2, SRRM2, NACAD, FANCI, RPL37P2, EIF4G2, NUP205, KPNA1, HNRNPM, MED14, SPAG5, SPTB, NOLC1, IPO5, NCAPG2, HSPD1, RP11-613F7.1, WBP11, PLK4,
DHX9, KDM1A, NUP160, ACACA, XPO1, ILF3, CPSF6, SSRP1, DIAPH1, RPS7P14, HNRNPA3P4, NCAPD3, TSR1, SNRNP200, RBM12, SAP130, RP11-84O12.2, ARHGAP19, ATP1A1, SMARCD1, XPO5, SUPT16H, OXSR1, DNAJC1, EP300,
RP11-112N23.1, NINL, CAPRIN1, RP11-470B22.1, NDC1, TOMM20, FBL, CARNS1, GS1-165B14.2, ARPC3P1, SPRY4, ACTBP6, STK39, NUS1, SRPK1, CENPO, CTB-179I1.1, HASPIN, RP11-173M1.5, LRRC59, SMG7, PRKDC, BUB1, MCM6, QSER1,
SF3B3, CSDE1, ANAPC1, CDCA5, CTD-2319I12.10, NRAS, HEATR1, PPP3R1, RBPMS2, HLA-DPA3, KIF11, RFX7, LMNB1, DTL, CEP85, HNRNPK, CSE1L, G3BP2, MCM3, CKMT1A, IPO7, PHB1P2, TRRAP, PNN, SHROOM2,
RASL11B, DDX21, HNRNPU, IGF2BP3, HIP1, MSN, MAT2A, DEPDC1B, ZBED4, CTNND1, PACSIN2, PLAGL2, NUP50, RP11-848P1.9, SF3A1, LARP1, TOPBP1, PRRC2A, SERBP1, DHX15, CASC3, NCAPD2, RP3-455J7.3, ATXN2L, RCC2,
CPSF7, MEX3A, MCMBP, EMX1, CTPS1, DUSP16, TOP2A, CDK12, SRSF1, LEMD1, NASP, RP11-22B23.1, KIF4A, GMPS, AFDN, MED1, REPS1, DCAF1, TASOR2, FKBP4, WNK1, SRSF2, MEX3C, WRN, CBX5,
DNAJB7, RPS23P8, KANK3, GANAB, CDC7, FUBP1, KIF2A, HNRNPD, LSM14A, YWHAG, SYNCRIP, TUBB, FANCA, INPP5F, UBA2, PPRC1, WDHD1, CDC25A, PROSER1, CRIP2, CRKL, PTBP1, JPT2, ERCC6L, RAD51AP1,
POM121C, TJP2, NPM1, RAI14, TIMELESS, POM121, STIP1, GNA13, MKI67, SF1, RACGAP1, TAS2R6P, RP5-1155K23.4, PTPN12, GEMIN5, AP2B1, PPP1R8, LRP8, CCDC47, KIFC1, DDX12P, ASPM, PIP5K1A, NUCKS1P1, TUBGCP3,
KCNS1, USP7, PSME3, POGZ, TOP2B, JPH1, ATP6V0E1P3, TPX2, RP11-520B13.8, E2F3, CKMT1B, CDCA8, MASTL, AHCTF1, ANLN, JADE3, NUDT21, GGA2, GTF2I, XPO6, OCRL, TUBA1B, ORC1, YTHDF1, HTT,
TUBBP1, BAIAP2L1, LIN28B, TAF15, CIP2A, EIF4G1, CS, LARS1, NSD2, DDX11, CENPI, SRRT, SF3B2, WAPL, QSOX2, CTCF, EXO1, OPA1, CAD, XRCC5, DSG2, AC021106.1, SLC6A15, NCAPH, TAF4,
CENPF, THAP12, GINS1, TAF4B, GNB1, TJP1, PBX2, PAK2, ODC1, STRN, GPD2, SAFB, LSM12P1, KNTC1, RPRD1A, DROSHA, MCM10, HMGB3, NONO, HSPA9, MARS2, NR6A1, FIGNL1, AIF1, ESRP1
